Disease: Leber congenital amaurosis 16
Species: Homo sapiens
Database: GenCC gene-disease validity submissions
Identifier: MONDO:0013613

Genes (1):
- KCNJ13 (potassium inwardly rectifying channel subfamily J member 13): strong (autosomal recessive, Labcorp Genetics (formerly Invitae)) PMID:21763485 PMID:25475713; definitive (autosomal recessive, G2P) PMID:21763485 PMID:25475713; strong (autosomal recessive, PanelApp Australia) PMID:18179896 PMID:21763485
